clypeo-labral primordium
Drosophila melanogaster, Alliance of Genome Resources curated wild-type expression

A(n) primordium that develops into some adult clypeo-labral anlage and some epipharynx primordium and some labral sensory complex primordium. It develops from some clypeo-labral anlage.

Identifier: FBbt:00005538
Parent terms: is a developing embryonic structure; is a primordium; is a anterior ectoderm derivative; part of early extended germ band embryo

Genes expressed here (155):
- fng (fringe): (embryonic stage 11, RNA in situ); (embryonic stage 12, RNA in situ)
- odd: (embryonic stage 12, RNA in situ); (embryonic stage 11, RNA in situ)
- hth: (embryonic stage 12, RNA in situ); (embryonic stage 11, RNA in situ)
- Optix: (embryonic stage 9, RNA in situ); (embryonic stage 11, RNA in situ); 2 more
- tup: (embryonic stage 11, RNA in situ); (embryonic stage 10, RNA in situ); 2 more
- Egfr (Epidermal growth factor receptor): (embryonic stage 12, RNA in situ); (embryonic stage 9, RNA in situ); 2 more
- mew (multiple edematous wings): (embryonic stage 10, RNA in situ); (embryonic stage 9, RNA in situ); 2 more
- shg: (embryonic stage 11, RNA in situ); (embryonic stage 12, RNA in situ)
- e(y)3: (embryonic stage 11, RNA in situ); (embryonic stage 12, RNA in situ)
- grn: (embryonic stage 12, RNA in situ); (embryonic stage 10, RNA in situ); 2 more
- Ppa: (embryonic stage 11, RNA in situ); (embryonic stage 12, RNA in situ); 2 more
- Dll: (embryonic stage 12, RNA in situ); (embryonic stage 9, RNA in situ); 2 more
- bowl: (embryonic stage 12, RNA in situ); (embryonic stage 11, RNA in situ)
- comm2: (embryonic stage 12, RNA in situ); (embryonic stage 11, RNA in situ)
- ogre (optic ganglion reduced): (embryonic stage 12, RNA in situ); (embryonic stage 11, RNA in situ)
- Asciz: (embryonic stage 12, RNA in situ); (embryonic stage 11, RNA in situ)
- hbn: (embryonic stage 12, RNA in situ); (embryonic stage 10, RNA in situ); 2 more
- skl: (embryonic stage 12, RNA in situ); (embryonic stage 11, RNA in situ)
- Inx3: (embryonic stage 12, RNA in situ); (embryonic stage 11, RNA in situ)
- pnt: (embryonic stage 12, RNA in situ); (embryonic stage 10, RNA in situ); 2 more
- Egfrap: (embryonic stage 11, RNA in situ); (embryonic stage 12, RNA in situ)
- mey: (embryonic stage 12, RNA in situ); (embryonic stage 11, RNA in situ)
- cnc: (embryonic stage 10, RNA in situ); (embryonic stage 12, RNA in situ); 2 more
- nw: (embryonic stage 11, RNA in situ); (embryonic stage 12, RNA in situ)
- CG11089: (embryonic stage 12, RNA in situ); (embryonic stage 11, RNA in situ)
- en: (embryonic stage 11, RNA in situ); (embryonic stage 12, RNA in situ)
- AdamTS-B: (embryonic stage 12, RNA in situ); (embryonic stage 11, RNA in situ)
- CG12581: (embryonic stage 12, RNA in situ); (embryonic stage 11, RNA in situ)
- for: (embryonic stage 11, RNA in situ); (embryonic stage 12, RNA in situ)
- Mitf: (embryonic stage 11, RNA in situ); (embryonic stage 12, RNA in situ)
- crok: (embryonic stage 11, RNA in situ); (embryonic stage 12, RNA in situ)
- ed: (embryonic stage 12, RNA in situ); (embryonic stage 11, RNA in situ)
- hid: (embryonic stage 10, RNA in situ); (embryonic stage 9, RNA in situ); 2 more
- tin: (embryonic stage 12, RNA in situ); (embryonic stage 11, RNA in situ)
- Vdup1: (embryonic stage 12, RNA in situ); (embryonic stage 11, RNA in situ)
- CG13653 (uncharacterized protein): (embryonic stage 12, RNA in situ); (embryonic stage 9, RNA in situ); 2 more
- CG9300: (embryonic stage 11, RNA in situ); (embryonic stage 12, RNA in situ)
- CG1663: (embryonic stage 9, RNA in situ); (embryonic stage 11, RNA in situ); 2 more
- grnd: (embryonic stage 10, RNA in situ); (embryonic stage 11, RNA in situ); 2 more
- sala: (embryonic stage 9, RNA in situ); (embryonic stage 10, RNA in situ); 2 more
- dlp: (embryonic stage 10, RNA in situ) PMID:11091094; (embryonic stage 11, RNA in situ) PMID:11091094
- esn: (embryonic stage 12, RNA in situ); (embryonic stage 11, RNA in situ)
- link: (embryonic stage 11, RNA in situ); (embryonic stage 12, RNA in situ)
- prd (paired): (embryonic stage 11, RNA in situ); (embryonic stage 10, RNA in situ); 2 more
- Vsx1: (embryonic stage 11, RNA in situ); (embryonic stage 12, RNA in situ)
- slp2: (embryonic stage 12, RNA in situ); (embryonic stage 11, RNA in situ)
- Fas3: (embryonic stage 11, RNA in situ); (embryonic stage 12, RNA in situ)
- foxo: (embryonic stage 12, RNA in situ); (embryonic stage 11, RNA in situ)
- dbo: (embryonic stage 12, RNA in situ); (embryonic stage 11, RNA in situ)
- ImpL2: (embryonic stage 11, RNA in situ); (embryonic stage 12, RNA in situ)
- NHP2: (embryonic stage 11, RNA in situ); (embryonic stage 12, RNA in situ)
- drm: (embryonic stage 12, RNA in situ); (embryonic stage 11, RNA in situ)
- sens: (embryonic stage 10, RNA in situ); (embryonic stage 9, RNA in situ)
- dysf: (embryonic stage 12, RNA in situ); (embryonic stage 11, RNA in situ)
- pyd: (embryonic stage 12, RNA in situ); (embryonic stage 11, RNA in situ)
- Cyp12d1-d: (embryonic stage 12, RNA in situ); (embryonic stage 11, RNA in situ)
- inv: (embryonic stage 12, RNA in situ); (embryonic stage 11, RNA in situ)
- CG5002: (embryonic stage 11, RNA in situ); (embryonic stage 12, RNA in situ)
- apt: (embryonic stage 12, RNA in situ); (embryonic stage 11, RNA in situ)
- lqfR: (embryonic stage 11, RNA in situ); (embryonic stage 12, RNA in situ)
- Atet: (embryonic stage 11, RNA in situ); (embryonic stage 12, RNA in situ)
- jbug: (embryonic stage 12, RNA in situ); (embryonic stage 11, RNA in situ)
- Rx: (embryonic stage 11, RNA in situ); (embryonic stage 12, RNA in situ)
- Diap1: (embryonic stage 11, RNA in situ); (embryonic stage 12, RNA in situ)
- Doc3: (embryonic stage 10, RNA in situ); (embryonic stage 9, RNA in situ)
- Coop: (embryonic stage 11, RNA in situ); (embryonic stage 12, RNA in situ)
- Sema5c (Semaphorin 5c): (embryonic stage 12, RNA in situ); (embryonic stage 11, RNA in situ)
- slp1: (embryonic stage 11, RNA in situ); (embryonic stage 12, RNA in situ)
- cwo: (embryonic stage 12, RNA in situ); (embryonic stage 11, RNA in situ)
- CG17549: (embryonic stage 12, RNA in situ); (embryonic stage 11, RNA in situ)
- Oseg4: (embryonic stage 11, RNA in situ); (embryonic stage 12, RNA in situ)
- Rrp5: (embryonic stage 11, RNA in situ); (embryonic stage 12, RNA in situ)
- Cyp12d1-p: (embryonic stage 12, RNA in situ); (embryonic stage 11, RNA in situ)
- CG5033: (embryonic stage 11, RNA in situ); (embryonic stage 12, RNA in situ)
- lncRNA:CR33987: (embryonic stage 12, RNA in situ); (embryonic stage 11, RNA in situ)
- dac: (embryonic stage 11, RNA in situ); (embryonic stage 12, RNA in situ)
- Dcp-1: (embryonic stage 12, RNA in situ); (embryonic stage 11, RNA in situ)
- CG6739: (embryonic stage 12, RNA in situ); (embryonic stage 11, RNA in situ)
- Exn: (embryonic stage 11, RNA in situ); (embryonic stage 12, RNA in situ)
- bab2: (embryonic stage 11, RNA in situ); (embryonic stage 12, RNA in situ)
- disco: (embryonic stage 11, RNA in situ); (embryonic stage 9, RNA in situ); 2 more
- Spn43Aa: (embryonic stage 11, RNA in situ); (embryonic stage 12, RNA in situ)
- sprt: (embryonic stage 12, RNA in situ); (embryonic stage 11, RNA in situ)
- wg: (embryonic stage 12, RNA in situ); (embryonic stage, RNA in situ) PMID:16453776; 1 more
- hry: (embryonic stage 12, RNA in situ); (embryonic stage 11, RNA in situ)
- CG7724: (embryonic stage 11, RNA in situ); (embryonic stage 12, RNA in situ)
- Ocho: (embryonic stage 11, RNA in situ); (embryonic stage 10, RNA in situ); 2 more
- Cont: (embryonic stage 11, RNA in situ); (embryonic stage 12, RNA in situ)
- sob (sister of odd and bowl): (embryonic stage 9, RNA in situ); (embryonic stage 12, RNA in situ); 2 more
- RpL3: (embryonic stage 12, RNA in situ); (embryonic stage 11, RNA in situ)
- tld: (embryonic stage 11, RNA in situ); (embryonic stage 12, RNA in situ)
- rpr: (embryonic stage 11, in situ reporter) PMID:10778860
- nebu: (embryonic stage 9, RNA in situ); (embryonic stage 10, RNA in situ); 2 more
- CG13868: (embryonic stage 9, RNA in situ); (embryonic stage 12, RNA in situ); 2 more
- Socs36E: (embryonic stage 12, RNA in situ); (embryonic stage 11, RNA in situ)
- spir: (embryonic stage 11, RNA in situ); (embryonic stage 12, RNA in situ)
- mgl: (embryonic stage 12, RNA in situ); (embryonic stage 10, RNA in situ); 2 more
- Wnt4: (embryonic stage 11, RNA in situ); (embryonic stage 12, RNA in situ)
- fd102C: (embryonic stage 11, RNA in situ); (embryonic stage 12, RNA in situ)
- kune (kune-kune): (embryonic stage 12, RNA in situ); (embryonic stage 11, RNA in situ)
- croc: (embryonic stage 10, RNA in situ); (embryonic stage 9, RNA in situ)
- CG31381: (embryonic stage 11, RNA in situ); (embryonic stage 12, RNA in situ)
- sc (scute): (embryonic stage 11, RNA in situ); (embryonic stage 12, RNA in situ)
- egl: (embryonic stage 11, RNA in situ); (embryonic stage 12, RNA in situ)
- wgn: (embryonic stage 12, RNA in situ); (embryonic stage 11, RNA in situ)
- LManII: (embryonic stage 12, RNA in situ); (embryonic stage 11, RNA in situ)
- CG42268: (embryonic stage 12, RNA in situ); (embryonic stage 11, RNA in situ)
- CG11275: (embryonic stage 12, RNA in situ); (embryonic stage 11, RNA in situ)
- Pvf3: (embryonic stage 12, RNA in situ); (embryonic stage 11, RNA in situ)
- trn: (embryonic stage 12, RNA in situ); (embryonic stage 11, RNA in situ); 2 more
- cic: (embryonic stage 9, RNA in situ); (embryonic stage 10, RNA in situ)
- Doc2: (embryonic stage 12, RNA in situ); (embryonic stage 11, RNA in situ)
- smal: (embryonic stage 10, RNA in situ); (embryonic stage 11, RNA in situ); 2 more
- Hr78: (embryonic stage 12, RNA in situ); (embryonic stage 11, RNA in situ)
- CG12075: (embryonic stage 11, RNA in situ); (embryonic stage 12, RNA in situ)
- shn (schnurri): (embryonic stage 11, RNA in situ); (embryonic stage 10, RNA in situ); 2 more
- 18w: (embryonic stage 12, RNA in situ); (embryonic stage 11, RNA in situ)
- Lac: (embryonic stage 11, RNA in situ); (embryonic stage 9, RNA in situ); 2 more
- fz2 (frizzled 2): (embryonic stage 10, RNA in situ); (embryonic stage 12, RNA in situ); 2 more
- ato: (embryonic stage 10, RNA in situ); (embryonic stage 12, RNA in situ); 2 more
- Gbs-70E (Glycogen binding subunit 70E): (embryonic stage 12, RNA in situ); (embryonic stage 11, RNA in situ)
- yellow-e3: (embryonic stage 12, RNA in situ); (embryonic stage 11, RNA in situ)
- Fbxl7: (embryonic stage 9, RNA in situ); (embryonic stage 10, RNA in situ)
- gsb: (embryonic stage 12, RNA in situ); (embryonic stage 11, RNA in situ)
- asrij: (embryonic stage 11, RNA in situ) PMID:12690451; (embryonic stage 10, RNA in situ) PMID:12690451
- Stat92E: (embryonic stage 12, RNA in situ); (embryonic stage 11, RNA in situ)
- Dyro: (embryonic stage 12, RNA in situ); (embryonic stage 11, RNA in situ)
- CG4194: (embryonic stage 12, RNA in situ); (embryonic stage 10, RNA in situ); 2 more
- sano: (embryonic stage 11, RNA in situ); (embryonic stage 12, RNA in situ)
- Tsf2: (embryonic stage 12, RNA in situ); (embryonic stage 11, RNA in situ)
- tkv: (embryonic stage 12, RNA in situ); (embryonic stage 11, RNA in situ)
- disco-r: (embryonic stage 11, RNA in situ); (embryonic stage 12, RNA in situ); 2 more
- Obp56a: (embryonic stage 12, RNA in situ); (embryonic stage 11, RNA in situ)
- Meltrin: (embryonic stage 9, RNA in situ); (embryonic stage 11, RNA in situ); 2 more
- miple2: (embryonic stage 12, RNA in situ); (embryonic stage 11, RNA in situ)
- Doc1: (embryonic stage 12, RNA in situ); (embryonic stage 11, RNA in situ)
- CG11696: (embryonic stage 11, RNA in situ); (embryonic stage 12, RNA in situ)
- Shrm: (embryonic stage 10, RNA in situ); (embryonic stage 9, RNA in situ)
- ZnT41F: (embryonic stage 12, RNA in situ); (embryonic stage 11, RNA in situ)
- CG3184: (embryonic stage 10, RNA in situ); (embryonic stage 9, RNA in situ); 2 more
- kni: (embryonic stage 11, RNA in situ); (embryonic stage 9, RNA in situ); 2 more
- Dronc: (embryonic stage 11, RNA in situ); (embryonic stage 12, RNA in situ)
- GLaz: (embryonic stage, RNA in situ) PMID:10949044
- CG12493: (embryonic stage 11, RNA in situ); (embryonic stage 12, RNA in situ)
- Blimp-1: (embryonic stage 11, RNA in situ); (embryonic stage 10, RNA in situ); 2 more
- CG13300: (embryonic stage 12, RNA in situ); (embryonic stage 11, RNA in situ)
- cora: (embryonic stage 11, RNA in situ); (embryonic stage 12, RNA in situ)
- ems: (embryonic stage 12, RNA in situ); (embryonic stage 9, RNA in situ); 2 more
- dpp: (embryonic stage 11, RNA in situ) PMID:8167377
- CG31121: (embryonic stage 11, RNA in situ); (embryonic stage 12, RNA in situ)
- scro: (embryonic stage 10, RNA in situ); (embryonic stage 12, RNA in situ); 2 more
- Tre1: (embryonic stage 12, RNA in situ); (embryonic stage 11, RNA in situ)
- CG4440: (embryonic stage 11, RNA in situ); (embryonic stage 12, RNA in situ)
- Ptp61F: (embryonic stage 9, RNA in situ); (embryonic stage 10, RNA in situ); 2 more
- CG13033: (embryonic stage 12, RNA in situ); (embryonic stage 11, RNA in situ)
